Organism: Rattus norvegicus
Source: Gene Ontology annotations
Aspect: biological process
Evidence codes: IBA biological aspect of ancestor; IDA direct assay; IMP mutant phenotype; ISO sequence orthology; NAS non-traceable author statement

Genes annotated directly (9):
- Alox15 (arachidonate 15-lipoxygenase): involved in, NAS PMID:15123652
- Cyp2c11 (cytochrome P450, subfamily 2, polypeptide 11): involved in, IDA PMID:15766564
- Cyp2c23 (cytochrome P450, family 2, subfamily c, polypeptide 23): involved in, IDA PMID:15766564
- Cyp4a1 (cytochrome P450, family 4, subfamily a, polypeptide 1): involved in, IMP PMID:12857783; IBA
- Cyp4a2 (cytochrome P450, family 4, subfamily a, polypeptide 2): involved in, IMP PMID:12857783; IBA
- Cyp4a2l1 (cytochrome P450, family 4, subfamily a, polypeptide 2 like 1): involved in, IMP PMID:12857783; IBA
- Cyp4a3 (cytochrome P450, family 4, subfamily a, polypeptide 3): involved in, IMP PMID:12857783; IBA
- Cyp4a8 (cytochrome P450, family 4, subfamily a, polypeptide 8): involved in, IBA
- Pla2g4a (phospholipase A2 group 4A): acts upstream of or within, ISO

Further genes annotated to more specific terms (40):
AABR07054614.1, Abcc1, Akr1c8, Alox5, Alox5ap, Bdkrb1, Camp, Cd74, Cthrc1, Daglb, Fcer1a, Ggt1, Ggt5, Hpgds, Lta4h, Ltc4s, Mgst2, Mgst3, Mif, Pla2g10, Pla2g1b, Pla2g4f, Pla2g5, Pnpla8, Prg3,
Prxl2b, Ptgds, Ptges, Ptges2, Ptges3, Ptges3l, Ptges3l1, Ptgis, Ptgs1, Ptgs2, Sco1, Sigmar1, Sphk1, Syk, Tbxas1

GO term: icosanoid biosynthetic process
The chemical reactions and pathways resulting in the formation of icosanoids, any of a group of C20 polyunsaturated fatty acids.
Identifier: GO:0046456
Synonyms: eicosanoid biosynthesis; eicosanoid biosynthetic process; eoxin biosynthesis; eoxin synthesis; icosanoid anabolism; icosanoid biosynthesis
Parent terms: is a icosanoid metabolic process; is a carboxylic acid biosynthetic process
Child terms with annotated genes: leukotriene biosynthetic process (16); prostanoid biosynthetic process (26)
